Organism: Mus musculus
Source: TFLink, small- and large-scale evidence

Targets (1):
- Chst11 (carbohydrate sulfotransferase 11)

Transcription factor: Bmp4 (bone morphogenetic protein 4)
